Curated Gene Ontology annotations of one organism
Evidence codes: NAS non-traceable author statement

prothoracicotrophic hormone activity (molecular function, GO:0018445)
- O09209 (Bombyxin-related peptide A): enables, NAS PMID:8673077
- O09210 (Bombyxin-related peptide B): enables, NAS PMID:8673077

Organism: Agrius convolvuli
